# TOP2B (DNA topoisomerase II beta)

Organism: Homo sapiens
Source: ChIP-Atlas target genes
Method: ChIP-seq peaks within 1 kb of the transcription start site, averaged over public experiments; at most 1,000 genes are listed

Genes ranked by mean peak score (1000):
MTRNR2L2, MTRNR2L8, RGPD2, RGPD1, UBE3C, TDP2, ACOT13, PRSS48, MTRNR2L9, H4C3, H4C5, PDGFRA, H4C15, H4C14, ADGRB3, H2BC4, STK17A, CCDC88A, LRBA, FGGY, EIF4H, ALG6, AP2A2, ZNF706, MAP2,
H4C8, ADAM23, SUMO2, SMARCA4, VPS37A, CNOT7, LUC7L2, H2AC6, CYRIB, SLK, MIER1, RNF19A, SPTAN1, POLR2J3, FLYWCH1, RABGAP1L, OMA1, DAB1, SH3GL1, GBA1, CHIC2, UBE2E2, BLOC1S4, SLC4A2, ZNF3,
H4C2, ANKS6, KCNH1, CFAP206, NFE2L2, PTBP3, SLC7A2, MRPL17, POR, ASNSD1, ASDURF, POLA2, FAM220A, YWHAZ, HM13, XRCC2, FMC1-LUC7L2, FMC1, RNF130, TDRD7, DAZAP1, NFASC, OTUD7A, TP53BP1, HSP90AA1,
SH3D19, CLSTN1, MELK, CDC73, FASN, EFR3A, PPP5D1P, CALM3, PDS5B, TM2D2, ADAM9, APBB1, DOT1L, STAG1, PRIM2, UBE2E3, AP3B1, COXFA4, LASP1, ELK4, TMCC1, THAP12, GVQW3, FBXL3, BSG,
NUF2, PDIK1L, NBPF1, CHD1L, COMMD2, GPAT4, SLC60A2, GNAI2, IFT140, CRAMP1, SLC35E2B, PARK7, INTS7, DTL, GNA13, GFER, MTRNR2L10, IKBIP, APAF1, PLEKHF2, NME1-NME2, NME1, AHCYL2, GNAI1, P4HB,
ZBBX, MICU3, SSBP1, MAZ, SPATC1L, VTA1, NMBR, EID2B, CUTC, COX15, FHIP1A, TRMT61B, NPEPPS, FAM3C, METAP1, WWP1, SPCS3, PREB, STAU2, UBXN2A, PABIR1, CAPZA2, FCHSD2, KDM7A, ARPC1A,
THEM4, ADAM22, ZBTB20, THAP1, PAPSS1, TRNAU1AP, TOB1, MYC, KCTD18, EPHA4, KMT2C, MAP2K7, DENND1A, MRPL45, LHFPL4, ADPGK, DYNC2I1, MEF2C, SRSF4, NAMPT, TMEM106B, TCTA, RHOA, GNB4, HIF1A,
LYPLAL1, DSN1, MLLT10, TSR3, GNPTG, DNAJC5, PTPRZ1, SEC61G, MTERF1, GNB1, ZNF318, TACC1, POLR1F, ACAD9, SNX18, ANKRD6, SPOCK1, POLR2J, TCF7L2, ANKRD26, ARPC2, RAB6A, PTBP1, AUTS2, MARCHF7,
CHAMP1, UPF1, MRPL44, SCYL3, PTPN9, SLC35E2A, MAP3K2, USP28, ATXN7L2, XRCC5, WDR45B, FAM168B, SREK1, SPEN, NOVA1, KCTD14, LPIN1, SRSF11, LRRC40, H4C11, WDR4, THOC3, BTBD3, TTC21B, NGLY1,
ZNF786, CRB1, MAP4K1, EIF3K, PPM1A, POP7, RALGDS, USP6NL, SAMD11, MND1, CBLL1, CCDC34, RALGPS2, EPC1, PTAR1, CHD1, TP53I3, TSPAN31, UBAP2L, LTAP1, MOK, STAT5B, KANK1, MYCL, CEP135,
STK10, E2F6, KDM1A, SFR1, PDRG1, HIBADH, IGSF11, COX20, LCOR, DCK, ABI2, NKIRAS1, TIPARP, SNX16, SIK2, RDH5, LYNX1-SLURP2, LYNX1, DAGLB, KANSL3, VPS36, HNRNPH1, RBKS, BABAM2, GTF2I,
ATP6V1F, SSNA1, EBAG9, ANAPC2, SCAF11, WASL, LAMP1, CILK1, SPAST, POU2F1, RTCA, SF3B1, TMEM158, DTWD2, ASB6, PTPN12, NBN, WASHC2A, EXOC6, SGPL1, ZNF821, IKZF2, BSN, MRFAP1, KICS2,
KLHL27, PUM2, SUZ12, GRHL1, SNRPE, POLR2J2, RBMS3, PRKACB, OXSM, ZZZ3, SMURF1, ZBTB14, PCNA, DDX18, TMCC2, CPEB2, ABCF3, ASXL2, UGCG, RGL1, POLR3B, SKIL, ARHGAP5, PCIF1, SLC9D1,
POT1, LOC100289561, DCUN1D2, SCN3A, FRA10AC1, LSM5, ARL4A, RANBP3, AGAP2, PTPRG, NR1D2, COMMD6, GAB2, YEATS2, UBE2Q1, PHLDA1, FANCC, PAXBP1, MED23, ZNF12, RPL26L1, PROSER1, NHLRC3, GARS1, HBP1,
VPS37D, RAD23A, SCAMP5, CLK4, USPL1, HMGB1, SIAH1, TPM1, MCOLN1, ZNF217, OPA1, NPAS4, PAM16, MED13, TAF12, SLC25A12, MYL5, ATP5ME, TMEM170B, RAB5IF, FAM133B, USP42, OSTF1, NMRK1, UBE4B,
VWC2L, KIFAP3, FEZ1, NDUFS7, CYREN, CDK4, SF3A3, RSRP1, TMED4, MAK16, MAST2, LARP4B, CYCS, INTS15, BCL7B, TATDN3, PTK2, NSL1, SNX19, COP1, EIF2S2, ATG16L1, RMND1, CDS2, DCPH1,
WASHC2C, LARP1, EPHB3, RYK, KIFC3, UQCR11, ATXN7L3, MTF2, EPS8, PRKAB2, SLC39A13, NPR1, STXBP3, ARPC5, NAPEPLD, AVEN, MAML2, FUT8, TCAF2, TARBP1, SNX12, ERLIN2, RPRM, TPK1, SNX33,
MAPT, TMEM106C, TM7SF3, SELENOT, SLC36A1, RBM48, PHF14, PEX1, MAP4K5, CENPS-CORT, CENPS, ATL1, ATAD2B, TPR, ODR4, DGCR8, APBA1, NFX1, NUP214, POLN, HAUS3, NAT10, MRPS23, EID1, UCHL3,
HEXA, NOTCH2, PLK2, DCP1A, ZNF248, SUMF2, SNX27, RAB18, ATG9A, ANKZF1, TGFBR3, METTL9, KIF22, FZR1, ABT1, PPM1E, COMMD4, MRNIP, UQCRB, DIAPH1, PCDHAC1, ARHGAP32, USP15, STX12, QTMAN,
SAFB2, SAFB, OXTR, ZC3H3, SPATS2, SLC35A4, APBB3, AKAP1, PAIP2, P4HA1, ELAPOR2, ARMC2, SRGAP1, PSMA1, ABCB10, CSMD3, AATF, CPNE5, C7orf25, CRBN, CFAP276, C5orf24, TMEM108, GORASP2, GET4,
TMEM201, SRI, PRMT3, MYCBP, STMP1, HSF1, BOP1, C17orf58, MOB4, F5, STAT1, PALS1, MAPKAPK5, EID2, SLC25A32, NPRL3, TSLIG3A, DCAF13, EXOSC9, CSNK1A1, PXT1, KCTD20, IGFBP3, RHOU, PPARD,
DHX8, MTPN, LUZP6, RABEP1, MRPS24, CTNNA2, SUMO3, RP9, MRPL38, CCDC83, UBE2Q2, SPRTN, MITD1, EXOC8, SLX4, TTC28, QRICH1, PIK3CB, C2CD5, TP53BP2, SSBP2, NOL11, ITGB5, ZFP1, CUL5,
REEP5, OGDH, IPO11, PEAK1, PARL, NMNAT1, LZIC, HMG20A, FOXO3, PPP6R1, MRFAP1L1, RFC2, PDS5A, KLHL8, BCAP29, MYPOP, ZNF783, DENND5B, DNAJC25-GNG10, DNAJC25, SAP30, JUND, COX18, CRLF3, AADAT,
RND3, MST1, XTBD1, GSKIP, ATG2B, PTCD1, MCM9, CPSF4, KHDRBS1, TPST1, GFUS, MFAP3L, INTS13, INTS1, FGFR1OP2, ATXN7L1, TIGD1, EIF4E2, DENND2B, ZSWIM5, PDIA6, CCNL1, SPDL1, NRCAM, STK32C,
SEPTIN9, LRRC27, FANCD2, TSACC, CCT3, TBL3, SEMA3D, MCUR1, EPC2, PPP4R2, C1GALT1, TSPAN10, PLK4, NPLOC4, NOB1, MRS2, KCTD6, DHX15, ATP5MC2, ANXA4, AAK1, TMEM250, MED4, GMCL1, VPS33A,
KIRREL1, THAP5, DNAJB9, POM121, UQCC4, MTSS1, FBXL17, CAPRIN1, SRSF10, GAREM1, CHST10, POLR3E, DGKZ, CD47, ZNF652, ZBTB2, DPY19L1, APC, ZNF576, SAE1, IRGQ, ACTN4, ZNF740, CSAD, TANC2,
SEPSECS, VHL, RNF7, STAM2, SECISBP2, HIP1, AGMO, DRAM2, CEPT1, CENPB, CDC25B, ZNF212, GOLGA1, FBXO30, IMP3, GPR37, UNC5B, RAPGEF6, PATZ1, INO80C, COG2, SINHCAF, POMZP3, NCKAP1, FBRS,
NYAP1, ALAS1, UTP3, BAG3, EIF2D, DIP2B, UNC80, PDIA4, JADE1, RAB14, HEXIM1, GSN, DMXL2, UBAC1, MINDY2, LRRD1, NTRK2, CSPG4, SIPA1L2, PACS2, BRF1, HNRNPU, U2SURP, SPDYE14, SPDYE10,
RGS22, RBM28, CAMK2D, GZF1, BMPR1A, SFXN1, ZBED11, PTP4A3, HINFP, SAMTOR, YTHDF2, NOM1, MIS18A, RWDD3, RRP9, PARP3, IRF2BP2, RAB10, CKLF-CMTM1, CKLF, ENTPD4, ZNHIT1, ZFAND2A, RBBP5, PLOD3,
FBXL16, SMIM5, ZFPL1, KCTD13, CDCA5, TMEM39B, IFT38, ZNF843, ZCCHC4, FGF20, UTP23, VMA12, POLDIP2, DPY19L4, RBM7, H4C12, C11orf71, UCHL5, RO60, THEM6, TBC1D5, NIPA2, FZD3, CARNMT1, ACKR3,
ROCK2, CIART, SDHB, FIP1L1, AP5Z1, FMNL3, ACTR3, USP3, STIM2, PWP1, RAD54L2, DENR, SRD5A3, PEX3, PARP2, CCDC171, ADAT2, TMEM82, ENTPD5, BBOF1, PVRIG, SMARCC1, SEPTIN7, ARRDC3, ATP2B1,
SMC6, SESN1, KANSL1L, GEN1, CHMP7, C15orf61, ATR, COPS8, RAB23, MYLIP, ATP6V1C1, KATNIP, GTF3C1, CCNT2, STARD6, C18orf54, ARHGEF12, EIF3C, DIPK2A, UBXN4, RAMP1, FAM222A, AMOTL1, PAXIP1, ALG8,
TMEM175, SAP18, GNB2, GAK, CNOT8, TFB1M, MBTPS1, SKIC3, C10orf95, ARSK, NOTCH2NLA, HEATR5B, H2AZ2, GPATCH11, STAU1, STARD10, NCOA5, INSIG1, SELENOI, RALGAPB, NRF1, GTPBP10, CBX7, ATOH7, ADGRF3,
RNF32, GPATCH8, CALM1, DCLRE1B, AP4B1, SLC25A11, RNF167, CTCF, SURF6, MATN2, MAPK1IP1L, CAPN2, BRD2, TRAM1, SH3YL1, ACP1, PTN, PHIP, ACTB, MYO6, LIFR, TSEN2, TRMO, ANO10, PTPN14,
SNUPN, NANP, HEATR5A, ZC3H18, CEP120, BTBD9, SUGCT, RNF216, RCBTB2, MPLKIP, INKA1, ING5, ENTPD6, COG6, TMEM50A, UBFD1, MTIF2, EARS2, RWDD1, IL1RAP, GRIA2, MEGF10, TOMM20, RAD52, PPP2R3A,
MAP4K3, ARHGAP39, TAOK1, PTPN23, HBS1L, ADI1, STRN4, FKRP, TTLL4, PMPCB, DHDDS, ZC3H15, UBN2, TREX1, TMX3, TMEM18, CCDC102B, KLHDC10, CREB5, ST3GAL5, COMMD1, VPS4B, RSL1D1, NCOA7, MTRFR,
ZFP69B, NPAT, GTF3A, EP400, DNAI4, CHEK1, BBS5, ATM, RABIF, HEMK2, COPS6, CAB39, KIF21A, CPSF1, CCDC71L, TIGD2, NTPCR, DIP2C, ZNF219, TBL2, USO1, TMTC2, SP4, NDUFV2, DDX10,
TIPE2, SLC25A40, PSMG3, DBF4, SMARCD2, DYNC1LI2, BPTF, SLC30A6, PTMA, NCDN, MARCHF9, LSM8, KIAA0319L, NOC4L, NELFB, FAM227B, DTWD1, DDX51, DAD1, MCMBP, OAZ1, EFNB2, LYPLA1, EPHB1, ABCD3,
XPOT, PCCB, MDM2, HP1BP3, ZNF282, PPIA, EVL, DNAJB6, ATIC, RABL2A, FCHO2, CEP41, IFT56, PSMD3, MAP3K5, FDXACB1, CFAP68, BRK1, USP4, RFFL, SLC12A9, WDR38, RBM45, EFHD1, REPIN1,
H3-3A, ZER1, RHBDD2, PAFAH2, KHK, INKA2, DDX20, BZW1, BRAP, ATP6V0D1, ACAD10, DUSP28, ATRN, ANKMY1, DHX34, ZDHHC2, NUP107, IL18R1, MYCN, MYCBP2, B3GAT2, YIPF5, RPP25L, RINT1, POFUT2
